Human papillomavirus type 124 regulatory protein E2 (gene: E2)
Homo sapiens, Enrichr library Virus-Host PPI P-HIPSTer 2020

Set type: human proteins that interact, or are predicted to interact, with a virus or viral protein
Resource: http://phipster.org/

Genes (39):
ARHGEF4, ATM, BAG3, BRCA1, BRD4, BRDT, CD8A, CDK2, CSNK2A1, CTNNB1, EGFR, ELAVL1, ESR1, FN1, GRB2, GSK3B, HSP90AA1, LILRB1, LRRK2, MSN, PFAS, RAD23B, RB1, RBL1, RBL2,
SFN, SIRT1, SRC, STAT1, STAT3, TARS1, TRIB3, VCAM1, YWHAB, YWHAE, YWHAG, YWHAH, YWHAQ, YWHAZ
